combined oxidative phosphorylation deficiency 46
Rattus norvegicus, Rat Genome Database disease ontology annotations

A combined oxidative phosphorylation deficiency that has material basis in homozygous or compound heterozygous mutation in the MRPS23 gene on chromosome 17q22.

Identifier: DOID:0112115
Synonyms: COXPD46; MRPS23-related condition
Parent terms: is a autosomal recessive disease; is a combined oxidative phosphorylation deficiency
Evidence codes: ISO sequence orthology

Genes annotated directly (1):
- Mrps23 (mitochondrial ribosomal protein S23): ISO from OMIM; ISO from ClinVar PMID:28492532
